Organism: Homo sapiens
Source: singleCellBase
Tissue: Endometrium

Markers, PMID 32686114 (3):
CIBAR2, DYDC2, CFAP52

Markers, PMID 32686114 (4):
- ARHGAP24 (Rho GTPase activating protein 24)
- FOXJ1 (forkhead box J1)
- CTH (cystathionine gamma-lyase)
- DYDC2 (DPY30 domain containing 2)

Cell type: Ciliated cells, Endometrium
Papers: Single cell transcriptomes of normal endometrial derived organoids uncover novel cell type markers and cryptic differentiation of primary tumours
